# deSUMOylase activity

Organism: Aspergillus nidulans FGSC A4
Source: Gene Ontology annotations
Aspect: molecular function
Evidence codes: IBA biological aspect of ancestor; IMP mutant phenotype

An thiol-dependent isopeptidase activity that cleaves SUMO from a target protein to which it is conjugated.

Genes annotated directly (2):
- ANIA_08192 (SUMO protease ULP2): enables, IBA
- ANIA_02689 (SUMO protease ULP1): enables, IMP PMID:24279728; IBA

Identifier: GO:0016929
Synonyms: SUMO-specific isopeptidase activity; SUMO-specific protease activity
Parent terms: is a cysteine-type peptidase activity; is a ubiquitin-like protein peptidase activity
